# Leukemia, T-Cell, Acute

Organism: Homo sapiens
Source: Harmonizome dataset HuGE Navigator Gene-Phenotype Associations
Set type: phenotype
Association: gene-phenotype associations by automated GWAS curation
Measurement: genetic association by text-mining

Genes (7):
- ATM (ATM serine/threonine kinase)
- CYP2E1 (cytochrome P450 family 2 subfamily E member 1)
- HLA-DPB1 (major histocompatibility complex, class II, DP beta 1)
- MPO (myeloperoxidase)
- MTHFR (methylenetetrahydrofolate reductase)
- NOTCH1 (notch receptor 1)
- NQO1 (NAD(P)H quinone dehydrogenase 1)
